Branchiostoma lanceolatum: curated Gene Ontology annotations
Source: UniProt-GOA
Evidence codes: ISS sequence or structural similarity

ATP hydrolysis activity (molecular function, GO:0016887)
- O17503 (Actin, cytoplasmic): enables, ISS
- O17502 (Actin, muscle): enables, ISS

cytochrome-c oxidase activity (molecular function, GO:0004129)
- COIII (Cytochrome c oxidase subunit 3): enables, ISS
- COII (Cytochrome c oxidase subunit 2): enables, ISS

mitochondrial inner membrane (cellular component, GO:0005743)
- COIII: located in, ISS
- COII: located in, ISS
- ND4L (NADH-ubiquinone oxidoreductase chain 4L): located in, ISS
- MT-CYB (Cytochrome b): located in, ISS
